Organism: Homo sapiens
Source: DSigDB
Evidence: kinase inhibitor profiling, Roche panel

Targets (1):
- FLT3 (fms related receptor tyrosine kinase 3): Ki 6.30957 nM

Compound: Kinome_2196
